Organism: Homo sapiens
Source: Orphanet rare diseases and associated genes

Associated genes (1):
- SGCB (sarcoglycan beta): disease-causing germline mutation(s), PMID:20301582

Disease: Beta-sarcoglycan-related limb-girdle muscular dystrophy R4
A subtype of autosomal recessive limb girdle muscular dystrophy characterized by a childhood to adolescent onset of progressive pelvic- and shoulder-girdle muscle weakness, particularly affecting the pelvic girdle (adductors and flexors of hip). Usually the knees are the earliest and most affected muscles. In advanced stages, involvement of the shoulder girdle (resulting in scapular winging) and the distal muscle groups are observed. Calf hypertrophy, cardiomyopathy, respiratory impairment, tendon contractures, scoliosis, and exercise-induced myoglobinuria may be observed.
Identifier: ORPHA:119
Parent terms: is a Neuromuscular disease with dilated cardiomyopathy; is a Autosomal recessive limb-girdle muscular dystrophy; is a Qualitative or quantitative defects of beta-sarcoglycan
